GO term: positive regulation of neuroblast proliferation
Species: Homo sapiens
Database: Gene Ontology annotations
Description: Any process that activates or increases the rate of neuroblast proliferation.
Identifier: GO:0002052
Synonyms: up regulation of neuroblast proliferation; up-regulation of neuroblast proliferation; upregulation of neuroblast proliferation
Parent terms: is a positive regulation of neurogenesis; is a regulation of neuroblast proliferation; is a positive regulation of neural precursor cell proliferation
Regulates: positively regulates neuroblast proliferation
Aspect: biological process
Evidence codes: IBA biological aspect of ancestor; IDA direct assay; IEA electronic annotation; IGI genetic interaction; IMP mutant phenotype; ISS sequence or structural similarity

Genes annotated directly (9):
- FZD3 (frizzled class receptor 3): involved in, ISS; IEA
- ZNF335 (zinc finger protein 335): involved in, ISS; IEA
- WDR62 (WD repeat domain 62): involved in, IEA
- CTNNB1 (catenin beta 1): involved in, ISS; IEA
- DCT (dopachrome tautomerase): involved in, IBA
- NOTCH1 (notch receptor 1): involved in, IEA
- DISC1 (DISC1 scaffold protein): involved in, IGI PMID:19303846; IEA
- KDM1A (lysine demethylase 1A): involved in, IMP PMID:23400681
- SMARCD3 (SWI/SNF related BAF chromatin remodeling complex subunit D3): involved in, IDA PMID:18816825

Genes annotated directly: involved in, ISS (4):
- VEGFA (vascular endothelial growth factor A)
- CX3CL1 (C-X3-C motif chemokine ligand 1)
- DRD2 (dopamine receptor D2)
- CX3CR1 (C-X3-C motif chemokine receptor 1)
